Organism: Rattus norvegicus
Source: Gene Ontology annotations
Aspect: biological process
Evidence codes: IBA biological aspect of ancestor; IDA direct assay; IEA electronic annotation; ISO sequence orthology; ISS sequence or structural similarity; NAS non-traceable author statement

Genes annotated directly (18):
- Adh7 (alcohol dehydrogenase 7 (class IV), mu or sigma polypeptide): acts upstream of or within, ISO | involved in, IBA
- Cyp3a9 (cytochrome P450, family 3, subfamily a, polypeptide 9): involved in, ISO
- Aldh8a1 (aldehyde dehydrogenase 8 family, member A1): involved in, IBA; IEA; ISO
- Cyp26a1 (cytochrome P450, family 26, subfamily a, polypeptide 1): acts upstream of or within, ISO | involved in, IEA; ISO
- Aldh1a1 (aldehyde dehydrogenase 1 family, member A1): acts upstream of or within, ISO
- Crabp2: acts upstream of or within, ISO | involved in, NAS PMID:7750498
- Dhrs9 (dehydrogenase/reductase 9): involved in, NAS PMID:12390888
- Adh6a (alcohol dehydrogenase 6A (class V)): involved in, IBA
- Aldh1a3 (aldehyde dehydrogenase 1 family, member A3): acts upstream of or within, ISO | involved in, ISO
- Cyp3a2 (cytochrome P450, family 3, subfamily a, polypeptide 2): involved in, ISO
- Cyp26b1 (cytochrome P450, family 26, subfamily b, polypeptide 1): involved in, ISS; IEA; ISO
- Rbp1 (retinol binding protein 1): acts upstream of or within, ISO
- Cyp2c11 (cytochrome P450, subfamily 2, polypeptide 11): involved in, ISO
- Rdh16 (retinol dehydrogenase 16): involved in, IDA PMID:7499345
- Adh1c (alcohol dehydrogenase 1C (class I), gamma polypeptide): acts upstream of or within, ISO | involved in, IBA
- Adh6 (alcohol dehydrogenase 6 (class V)): involved in, IBA
- Aldh1a2 (aldehyde dehydrogenase 1 family, member A2): acts upstream of or within, ISO | involved in, IDA PMID:12547725; IEA; ISO
- Cyp2s1 (cytochrome P450, family 2, subfamily s, polypeptide 1): involved in, IEA; ISO

Further genes annotated to more specific terms (7):
- Cyp1a1 (cytochrome P450, family 1, subfamily a, polypeptide 1)
- Cyp2w1 (cytochrome P450, family 2, subfamily w, polypeptide 1)
- Rdh10 (retinol dehydrogenase 10)
- Aldh1a7 (aldehyde dehydrogenase family 1, subfamily A7)
- Dhrs3 (dehydrogenase/reductase 3)
- Aox1 (aldehyde oxidase 1)
- Cyp26c1 (cytochrome P450, family 26, subfamily C, polypeptide 1)

GO term: retinoic acid metabolic process
The chemical reactions and pathways involving retinoic acid, one of the three components that makes up vitamin A.
Identifier: GO:0042573
Synonyms: retinoic acid metabolism; vitamin A1 acid metabolic process; vitamin A1 acid metabolism
Parent terms: is a retinoid metabolic process; is a monocarboxylic acid metabolic process; is a hormone metabolic process
Child terms with annotated genes: retinoic acid biosynthetic process (11); retinoic acid catabolic process (4); 9-cis-retinoic acid metabolic process (7)
